Organism: Rattus norvegicus
Source: miEAA, MNDR precursor

microRNAs (180):
rno-mir-551b rno-mir-320 rno-mir-328a rno-let-7b rno-mir-181c rno-mir-30c-1 rno-mir-200c rno-mir-99b rno-mir-381 rno-mir-137 rno-mir-106b rno-mir-135b rno-let-7a-1 rno-mir-23b rno-mir-99a rno-mir-216a rno-mir-17-1 rno-mir-672 rno-mir-382 rno-mir-148b rno-mir-186 rno-mir-500 rno-mir-30a rno-mir-132 rno-mir-532
rno-mir-28 rno-mir-187 rno-mir-742 rno-mir-200b rno-mir-25 rno-mir-24-1 rno-mir-129-2 rno-mir-421 rno-mir-379 rno-mir-338 rno-let-7i rno-mir-376b rno-mir-32 rno-mir-190b rno-mir-539 rno-mir-499 rno-mir-29a rno-mir-374 rno-mir-370 rno-mir-455 rno-mir-425 rno-mir-222 rno-mir-145 rno-mir-224 rno-mir-451
rno-mir-181a-1 rno-mir-139 rno-mir-181d rno-mir-423 rno-mir-221 rno-mir-758 rno-mir-466c rno-mir-20b rno-mir-384 rno-let-7e rno-mir-23a rno-mir-300 rno-mir-146a rno-mir-146b rno-mir-195 rno-mir-122 rno-mir-874 rno-mir-130b rno-mir-127 rno-mir-337 rno-mir-21 rno-mir-22 rno-mir-582 rno-mir-376a rno-mir-30c-2
rno-mir-144 rno-mir-301b rno-mir-98 rno-let-7f-1 rno-mir-204 rno-mir-433 rno-mir-19a rno-mir-674 rno-mir-488 rno-mir-872 rno-mir-298 rno-mir-505 rno-let-7d rno-mir-125a rno-mir-16 rno-mir-26a rno-mir-323 rno-mir-211 rno-mir-152 rno-mir-291a rno-mir-199a rno-mir-497 rno-mir-760 rno-mir-325 rno-mir-206
rno-mir-301a rno-mir-369 rno-mir-487b rno-mir-541 rno-mir-770 rno-mir-410 rno-mir-101b rno-mir-185 rno-mir-151 rno-mir-1 rno-let-7f-2 rno-mir-7a-1 rno-mir-223 rno-mir-540 rno-mir-130a rno-mir-10b rno-mir-331 rno-mir-93 rno-mir-188 rno-mir-29b-2 rno-mir-136 rno-mir-34b rno-mir-380 rno-mir-212 rno-mir-96
rno-mir-18a rno-mir-92b rno-mir-142 rno-mir-450a rno-mir-26b rno-mir-329 rno-mir-34c rno-mir-339 rno-mir-449a rno-mir-362 rno-mir-210 rno-mir-296 rno-mir-27b rno-mir-30d rno-mir-100 rno-mir-143 rno-mir-15b rno-mir-873 rno-mir-483 rno-mir-383 rno-mir-411 rno-mir-345 rno-mir-365 rno-mir-10a rno-mir-292
rno-mir-324 rno-let-7a-2 rno-mir-150 rno-mir-30b rno-mir-27a rno-mir-708 rno-mir-140 rno-mir-20a rno-mir-342 rno-mir-192 rno-mir-34a rno-mir-141 rno-mir-154 rno-mir-30e rno-mir-330 rno-mir-200a rno-mir-101a rno-mir-652 rno-mir-153 rno-mir-490 rno-mir-135a rno-mir-138-1 rno-mir-133a rno-let-7c-1 rno-mir-326
rno-mir-107 rno-mir-33 rno-mir-361 rno-mir-133b rno-mir-214

microRNA set: Subarachnoid hemorrhage traumatic
